# HIST1H1B

Organism: Homo sapiens
Source: Enrichr library huMAP
Set type: proteins that physically interact with the named protein or belong to its complex
Resource: http://proteincomplexes.org/

Genes (16):
RPL22 RPL27A RPL10A RPL13 RPS9 RPS4X RPS3A RPS25 RPL21 RPS8 HNRNPU RPL23A RPL10 RPS15A RPS3 RPL11
